GOBP_NEURAL_CREST_CELL_FATE_COMMITMENT
Homo sapiens, MSigDB 2026.2.Hs, GO biological process

neural crest cell fate commitment

Exact source: GO:0014034

Members (5):
GSC, WNT8A, EDNRA, SOX9, EDN1
